Organism: Homo sapiens
Source: miEAA, NPInter mature

microRNAs (4):
- hsa-miR-4458
- hsa-miR-490-3p
- hsa-miR-98-5p
- hsa-miR-4500

microRNA set: AC010441.1
